# GLYR1 (glyoxylate reductase 1 homolog)

Organism: Homo sapiens
Source: ChEA3 tissue library, retina
Content: genes co-expressed with the factor in samples of this tissue

Co-expressed genes (300):
PDPK1, MBD1, NEURL4, PSME3IP1, TNPO2, MKKS, DTD1, ATXN7L3, PRMT2, CD2BP2, EWSR1, HNRNPM, CRAMP1, IDH3B, GGA3, RNPS1, EDC4, PDRG1, YWHAE, NCOA5, COG4, FN3KRP, RAE1, CALM3, CENPT,
ZNF263, COMMD7, PIP4K2B, ELP5, RPL3, DHX38, DGCR8, HNRNPL, UBTF, UBB, CYTH2, LSM14B, XRCC6, POLR2C, SUGP1, GGT7, SLC25A14, SH2B1, HNRNPUL1, MAGED2, DCTN5, GLOD4, RAB11FIP3, POLDIP3, UBE2I,
ILF3, DDX42, CETN2, RTF2, TAF15, CIAPIN1, CFAP298, RBMX2, SUGP2, NLGN2, U2AF2, EXOC7, GDI1, TAFAZZIN, EDC3, ACD, NUP93, ZSWIM3, PJA1, MCM3AP, PSMC5, PBDC1, PAF1, SUPT4H1, DIDO1,
ZMYND8, FAM110A, AC138969.4, BLCAP, ELMO2, TRIP4, ATXN10, LZTR1, CLASRP, MPRIP, RP11-2C24.9, VPS16, HIRA, TSNAXIP1, TMEM86B, NOP56, PSMD7, MAU2, ENTPD6, TBCB, FUS, TMEM185A, PRMT1, RBM10, YWHAB,
ORMDL3, VPS35, SNRNP70, CSTF2, GID8, RRN3, USP7, CTD-2575K13.6, GNAS, GOSR2, SMARCB1, C19orf12, VBP1, RBM12, CHTF8, ZGLP1, GDPD3, NAT9, DNAJC8, SUPT5H, RPL10, SAFB, RTCB, CTNNBL1, E2F4,
FAM32A, BAIAP3, AAMP, PSMF1, APMAP, ANP32A, RP13-104F24.3, PPP5C, CRNKL1, AP2B1, CACNB1, INTS14, SKP1, MATCAP1, UPF3B, PNMA1, LPCAT4, SRRT, MECP2, GZF1, UBE2G2, KMT2B, TIMM22, PTPRA, RBX1,
DCTN2, OAZ2, UBE2Z, MLLT6, CNDP2, XRN2, DHX35, GTPBP6, RANBP3, DLGAP4, AKAP8, SPECC1L, UBE2L3, CCT8, PPP2R1A, ZNF319, EOLA2, PGRMC1, AAGAB, GTF3C1, BRME1, DCAF15, DLG3, LOC102724594, ARHGAP33,
FAM156B, SF3A1, NLGN3, PDZD11, ZSWIM9, CCAR2, DKC1, CTCF, CERK, VPS9D1, HDAC6, CIAO2B, PYGB, PRR14, SNN, TLE5, SHISAL1, HTATSF1, CYP2D7, TOP1, KIAA0753, PPIL2, GRB2, POLR3F, AP1G1,
PGS1, NUTF2, SAFB2, CES2, MIDN, NMT1, RANBP10, CNPPD1, USP22, COPS3, RTL6, RTN2, IFT52, CACNG7, ARMCX6, MAPT, SAMD10, PORCN, PDPR, MICU1, BRSK1, MYO9B, ANKFY1, PRPF6, FASTKD5,
ZSCAN32, TEX261, CDK3, ESF1, SCRT2, SOX12, ARMCX1, VSTM2L, TMEM35A, TMUB2, TEX14BP, RBL2, DNTTIP1, HSFX1, ASXL1, PPP4R1, DRG1, UBE2N, RP4-583P15.15, ERAL1, ARL6IP1, GPRASP2, FBXL16, IST1, EMC8,
SRR, TRPC4AP, SNX12, DDX5, SNRPB2, CUEDC1, FZR1, USF2, ARMCX2, INO80E, LL0XNC01-240C2.1, PSMB6, TOMM22, CHMP4B, AARSD1, KARS1, SNRPD3, TEPSIN, RHOT2, HSBP1, PATZ1, PDCD5, BEX3, MRFAP1, AKT1,
IFT27, PFDN1, CSNK1E, CORO2B, KLHL13, HNRNPUL2, TMEM50A, CDC37, TSPAN17, ZNF48, PABPN1, ULK3, PFN2, KRT18P48, UPF1, TOX2, CDC34, TAF4, USP10, ELAVL1, NAE1, PRPF19, FAM219B, LEO1, MPP3
